# Kidney Neoplasms

Organism: Homo sapiens
Source: Harmonizome dataset HuGE Navigator Gene-Phenotype Associations
Set type: phenotype
Association: gene-phenotype associations by automated GWAS curation
Measurement: genetic association by text-mining

Tumors or cancers of the KIDNEY. (Experimental Factor Ontology, EFO_0003865)

Genes (219):
DLG2, IL13, XRCC6, IL6, DDX20, KDM6A, SOCS3, MAPK1, ACE, ITGB3, RET, MYCN, NR1I2, NOS3, IRF8, MET, NEIL1, RAN, EGF, IL4R, AKT3, NR1I3, AURKA, TACC3, CTNNB1,
GCN1, HLA-DQB1, PDGFRA, XPO5, PIWIL1, TARBP2, MIR604, MIR146A, CCNC, HLA-DRB4, TGFBR1, PPARG, IL10, XRCC1, SDHD, PTPRD, COMT, FBXW7, CASP8, CYP2C8, GSTM1, FLT3, GPC1, CTDSPL, DROSHA,
DDX1, CALB1, GSTP1, TSC2, MTOR, CCND1, MIR499A, ERCC5, JAK3, PTGS1, IRF2, RASSF1, EPAS1, MIR373, DKK3, XRCC3, AMER1, ESR1, BHLHA15, IL16, PTEN, PALB2, CCL2, AGO1, AGO2,
TRPV6, KRAS, EGLN1, SCARB1, ABCB1, HLA-DRB5, FLT4, SVIL, GSTO1, CDH1, TFRC, RING1, FGFR3, MDM2, BAP1, IFNG, SDHC, CXCR4, TSC1, MIR26A1, NAT2, UGT1A1, IL4, CYP2E1, SETD2,
MMP3, HIF1A, VDR, MIR608, ALAD, CYP2D6, DKK2, MIR124-1, TP53, AKT2, HAVCR2, OGG1, MIR492, RXRA, MLH1, AGT, BRCA2, BCL2, PRKDC, TNF, HLA-DRB3, ERCC1, MSH6, AGTR2, FLT1,
ITPR2, GNAS, IL18, IL1A, WT1, SFRP4, DELEC1, TGFB1, SEMA4G, MTHFR, CYP3A5, MIR219A1, XPC, DICER1, MIR30C1, SERPINE1, MIR196A2, CYP1B1, BRAF, VEGFA, DAAM2, AGTR1, MIR149, ABCC2, LTA,
PLAU, CCR2, NBN, MACF1, MSH2, EGLN3, DGCR8, APOE, FTO, NFKB1, MCM6, GSTM3, KDM5C, ZEB2, ERCC2, HUWE1, HLA-DQA1, TERT, MIR423, SMAD7, EGLN2, AKT1, MIR631, GSTO2, ABCG2,
KDR, CCL5, INKA2, CYP1A2, ERC2, PWAR1, PTGS2, VHL, DKK4, EGFR, CTLA4, MIR30A, NFYC, CXCL8, CDKN1A, NKIRAS1, MIR100, GSTT1, ALOX15, STAT3, CXCL12, NSRP1, PBRM1, CA9, SLCO1B1,
APOC1, FH, EDN1, MED12, XPA, MMP1, CYP1A1, CYP3A4, CDCP1, HLA-DRB1, TRPV5, BRK1, SDHB, BIRC5, IGFBP3, TAP1, GEMIN4, MITF, CHEK2
